Relations of Homo sapiens KRTAP6-3 in curated interaction databases, through Pathway Commons

KRTAP6-3 interacts with ADAMTSL4 (BioGRID) [PMID 32296183]; AGXT (BioGRID) [PMID 32296183]; ARID5A (BioGRID) [PMID 32296183]; ARMC7 (BioGRID) [PMID 32296183]; ATOSB (BioGRID) [PMID 32296183]; ATPAF2 (BioGRID) [PMID 32296183]; AUTS2 (BioGRID) [PMID 32296183]; BAG4 (BioGRID) [PMID 32296183]; BEX2 (BioGRID) [PMID 32296183]; BSCL2 (BioGRID) [PMID 32296183]; C11orf87 (BioGRID) [PMID 32296183]; CAMK2A (BioGRID) [PMID 32296183]; CAMK2B (BioGRID) [PMID 32296183]; CAMK2G (BioGRID) [PMID 32296183]; CARHSP1 (BioGRID) [PMID 32296183]; CCDC120 (BioGRID) [PMID 32296183]; CCDC24 (BioGRID) [PMID 32296183]; CCER1 (BioGRID) [PMID 32296183]; CELF5 (BioGRID) [PMID 32296183]; CHRD (BioGRID) [PMID 32296183]; CLCNKA (BioGRID) [PMID 32296183]; CNNM3 (BioGRID) [PMID 32296183]; COL8A1 (BioGRID) [PMID 32296183]; CREB5 (BioGRID) [PMID 32296183]; CRY2 (BioGRID) [PMID 32296183].
KRTAP6-3 interacts with CTNNB1 (BIND) [PMID 15304487]; CTSZ (BioGRID) [PMID 32296183]; CYSRT1 (BioGRID) [PMID 32296183]; DALRD3 (BioGRID) [PMID 32296183]; DENND4A (BIND) [PMID 14980218]; DHRS1 (BioGRID) [PMID 32296183]; DMRT3 (BioGRID) [PMID 32296183]; E2F4 (BIND) [PMID 15525513, 15782160]; ESR1 (BIND) [PMID 15304487, 15345050, 16009131]; FADS6 (BioGRID) [PMID 32296183]; FAM83A (BioGRID) [PMID 32296183]; FBXW5 (BioGRID) [PMID 32296183]; FCHO1 (BioGRID) [PMID 32296183]; FOXA1 (BIND) [PMID 16009131]; FOXD2 (BioGRID) [PMID 32296183]; FOXD4L1 (BioGRID) [PMID 32296183]; GATA2 (BioGRID) [PMID 32296183]; GATA3 (BioGRID) [PMID 32296183]; GLYCTK (BioGRID) [PMID 32296183]; GNE (BioGRID) [PMID 32296183]; GPS2 (BioGRID) [PMID 32296183]; H3-4 (BIND) [PMID 15680324]; H4C1 (BIND) [PMID 15345777]; H4C11 (BIND) [PMID 15345777]; H4C12 (BIND) [PMID 15345777].
KRTAP6-3 interacts with H4C13 (BIND) [PMID 15345777]; H4C14 (BIND) [PMID 15345777]; H4C15 (BIND) [PMID 15345777]; H4C16 (BIND) [PMID 15345777]; H4C2 (BIND) [PMID 15345777]; H4C3 (BIND) [PMID 15345777]; H4C4 (BIND) [PMID 15345777]; H4C5 (BIND) [PMID 15345777]; H4C6 (BIND) [PMID 15345777]; H4C8 (BIND) [PMID 15345777]; H4C9 (BIND) [PMID 15345777]; HAPLN2 (BioGRID) [PMID 32296183]; HEATR6 (BIND) [PMID 16009131]; HHEX (BioGRID) [PMID 32296183]; HOXA1 (BioGRID) [PMID 32296183]; HOXB5 (BioGRID) [PMID 32296183]; HOXB9 (BioGRID) [PMID 32296183]; HOXC8 (BioGRID) [PMID 32296183]; HR (BioGRID) [PMID 32296183]; HYAL2 (BioGRID) [PMID 32296183]; ILF2 (BioGRID) [PMID 32296183]; INCA1 (BioGRID) [PMID 32296183]; INPP5D (BioGRID) [PMID 32296183]; ITGB4 (BioGRID) [PMID 32296183]; KANK2 (BioGRID) [PMID 32296183].
KRTAP6-3 interacts with KPRP (BioGRID) [PMID 32296183]; KRT20 (BioGRID) [PMID 32296183]; KRTAP11-1 (BioGRID) [PMID 32296183]; KRTAP12-2 (BioGRID) [PMID 32296183]; KRTAP19-2 (BioGRID) [PMID 32296183]; KRTAP19-5 (BioGRID) [PMID 32296183]; KRTAP19-6 (BioGRID) [PMID 32296183]; KRTAP19-7 (BioGRID) [PMID 32296183]; KRTAP26-1 (BioGRID) [PMID 32296183]; KRTAP4-4 (BioGRID) [PMID 32296183]; KRTAP6-1 (BioGRID) [PMID 32296183]; KRTAP6-2 (BioGRID) [PMID 32296183]; LAGE3 (BioGRID) [PMID 32296183]; LCE1B (BioGRID) [PMID 32296183]; LCE1C (BioGRID) [PMID 32296183]; LCE1E (BioGRID) [PMID 32296183]; LCE1F (BioGRID) [PMID 32296183]; LCE2A (BioGRID) [PMID 32296183]; LCE2B (BioGRID) [PMID 32296183]; LCE2C (BioGRID) [PMID 32296183]; LCE3A (BioGRID) [PMID 32296183]; LCE3C (BioGRID) [PMID 32296183]; LCE3D (BioGRID) [PMID 32296183]; LCE3E (BioGRID) [PMID 32296183]; LCE5A (BioGRID) [PMID 32296183].
KRTAP6-3 interacts with LGALS9 (BioGRID) [PMID 32296183]; LNX1 (BioGRID) [PMID 32296183]; MAGED1 (BioGRID) [PMID 32296183]; MAPK1IP1L (BioGRID) [PMID 32296183]; MAPKBP1 (BioGRID) [PMID 32296183]; MBD3L2 (BioGRID) [PMID 32296183]; MED1 (BIND) [PMID 15989967]; MED11 (BIND) [PMID 15989967]; MED19 (BIND) [PMID 15989967]; MED21 (BIND) [PMID 15989967]; MED25 (BIND/BioGRID) [PMID 15989967, 32296183]; MEIS2 (BioGRID) [PMID 32296183]; MEOX2 (BioGRID) [PMID 32296183]; MGAT5B (BioGRID) [PMID 32296183]; NODAL (BioGRID) [PMID 32296183]; NOTO (BioGRID) [PMID 32296183]; NR4A3 (BioGRID) [PMID 32296183]; OLIG3 (BioGRID) [PMID 32296183]; OTX1 (BioGRID) [PMID 32296183]; OXER1 (BioGRID) [PMID 32296183]; P4HB (BioGRID) [PMID 32296183]; PADI4 (BIND) [PMID 15345777]; PATZ1 (BioGRID) [PMID 32296183]; PCDHB14 (BioGRID) [PMID 32296183]; PGAP6 (BioGRID) [PMID 32296183].
KRTAP6-3 interacts with PHETA1 (BioGRID) [PMID 32296183]; PHLDA1 (BioGRID) [PMID 32296183]; PIGS (BioGRID) [PMID 32296183]; PITX1 (BioGRID) [PMID 32296183]; PLSCR4 (BioGRID) [PMID 32296183]; POLR2A (BIND) [PMID 15899964, 16009131]; POU4F2 (BioGRID) [PMID 32296183]; POU4F3 (BioGRID) [PMID 32296183]; PPP1R37 (BioGRID) [PMID 32296183]; PRMT8 (BioGRID) [PMID 32296183]; PROP1 (BioGRID) [PMID 32296183]; PRPF31 (BioGRID) [PMID 32296183]; PRR13 (BioGRID) [PMID 32296183]; PRR3 (BioGRID) [PMID 32296183]; PRR35 (BioGRID) [PMID 32296183]; PSMA1 (BioGRID) [PMID 32296183]; PVR (BioGRID) [PMID 32296183]; RAB3IL1 (BioGRID) [PMID 32296183]; RAD54L2 (BioGRID) [PMID 32296183]; RASD1 (BioGRID) [PMID 32296183]; RBL2 (BIND) [PMID 15525513]; RHBDL1 (BioGRID) [PMID 32296183]; RUNX1T1 (BioGRID) [PMID 32296183]; SAMD7 (BioGRID) [PMID 32296183]; SAXO4 (BioGRID) [PMID 32296183].
KRTAP6-3 interacts with SAXO5 (BioGRID) [PMID 32296183]; SEMA4C (BioGRID) [PMID 32296183]; SH3KBP1 (BioGRID) [PMID 32296183]; SLC15A2 (BioGRID) [PMID 32296183]; SLC22A5 (BioGRID) [PMID 32296183]; SMARCC1 (BioGRID) [PMID 32296183]; SMARCE1 (BioGRID) [PMID 32296183]; SMCP (BioGRID) [PMID 32296183]; SNRPB (BioGRID) [PMID 32296183]; SNRPC (BioGRID) [PMID 32296183]; SNX18 (BioGRID) [PMID 32296183]; SP1 (BIND) [PMID 14980218]; STK16 (BioGRID) [PMID 32296183]; STRA6 (BioGRID) [PMID 32296183]; TAF1 (BIND) [PMID 15899964]; TAOK2 (BioGRID) [PMID 32296183]; TBX2 (BioGRID) [PMID 32296183]; TBX6 (BioGRID) [PMID 32296183]; TCAF1 (BioGRID) [PMID 32296183]; TCF7L2 (BioGRID) [PMID 32296183]; TEKT4 (BioGRID) [PMID 32296183]; TENT2 (BioGRID) [PMID 32296183]; TFAP2D (BioGRID) [PMID 32296183]; TLE5 (BioGRID) [PMID 32296183]; TLX3 (BioGRID) [PMID 32296183].
KRTAP6-3 interacts with TNIP1 (BioGRID) [PMID 32296183]; TNS2 (BioGRID) [PMID 32296183]; TP53 (BIND) [PMID 14980218]; TSPYL6 (BioGRID) [PMID 32296183]; TYK2 (BioGRID) [PMID 32296183]; VASN (BioGRID) [PMID 32296183]; VENTX (BioGRID) [PMID 32296183]; VSTM4 (BioGRID) [PMID 32296183]; WDR25 (BioGRID) [PMID 32296183]; ZBTB32 (BioGRID) [PMID 32296183]; ZIC1 (BioGRID) [PMID 32296183]; ZNF414 (BioGRID) [PMID 32296183]; ZNF497 (BioGRID) [PMID 32296183]; ZNF575 (BioGRID) [PMID 32296183]; ZNF79 (BioGRID) [PMID 32296183].